# Idiopathic pulmonary fibrosis

Organism: Homo sapiens
Source: Enrichr library Rare Diseases GeneRIF ARCHS4 Predictions
Set type: genes associated with a disease
Resource: https://www.ncbi.nlm.nih.gov/gene/about-generif

Genes (200):
ABCD1, ACOD1, ACSL1, ACTN1, ADAM9, ADM, ADORA2A, AMPD3, ANXA11, ANXA5, ARAP1, ARHGAP31, ARHGEF11, ARHGEF2, ATP13A3, B4GALT5, BCL3, C1QC, CAPN2, CCR5, CCRL2, CD151, CD274, CD68, CD81,
CEBPB, CEBPD, CHMP4B, CHPF2, CKAP4, CLCF1, COL6A2, CTSB, CTSH, CTSL, CTSZ, CXCL16, CXCL3, DENND5A, DHX58, DRAM1, DSE, ECE1, EFEMP2, EHBP1L1, EHD1, EHD2, EHD4, ELF4, ELL,
EMILIN1, EMILIN2, EMP1, ENG, EPAS1, FAM20C, FCGRT, FNDC3B, FOSL2, FURIN, GAA, GAS6, GNAI2, GNS, GPR84, GRAMD1A, GRINA, GRN, H6PD, HCK, HEG1, HELZ2, ICAM1, IER3, IFNGR2,
IGF2R, IL13RA1, IL1B, IL1RN, IL27, IRAK2, ISY1-RAB43, ITGB1, LACTB, LAMB2, LAMC1, LAMP1, LASP1, LGALS1, LILRB2, LILRB4, LITAF, LMNA, LRP1, LRP10, LTBP2, MAN2B1, MAP2K3, MAPKAPK2, METRNL,
MGAT1, MMP14, MMP19, MOB3C, MRC2, MSC, MVP, MXRA8, MYH9, MYO1C, MYO9B, MYOF, NDST1, NFKB1, NFKB2, NIBAN2, NINJ1, NIPAL4, NOTCH2, NUCB1, OGFR, OSCAR, PALM2AKAP2, PDCD1LG2, PDGFRB,
PFKFB3, PICALM, PIK3R5, PILRA, PIM3, PLAUR, PLEKHM2, PLEKHO2, PLXND1, PML, PNPLA6, PPARD, PPP1R18, PSAP, PTGS2, PTPN1, PTX3, PXDC1, RAB35, RAB5C, RAB7B, RCN3, RELB, RIPK1, RNF19B,
RRAS, S100A11, SBNO2, SDF4, SEC61A1, SERPINB8, SIGLEC1, SIRPA, SLAMF7, SLC15A3, SLC2A6, SLC39A13, SNX9, SOCS3, SOD2, SPHK1, SPSB1, SQOR, SRC, STAT6, TBC1D2B, TFE3, TGFBR2, TGOLN2, THBS1,
TICAM1, TIMP2, TLN1, TLR2, TMBIM1, TMEM127, TNFAIP2, TNFRSF1A, TNFRSF1B, TNIP1, TNS3, TOM1, TPM4, TRAF1, TRIM25, TRIP10, TSPAN4, TYMP, UNC93B1, VASP, WDR1, ZC3H12A, ZDHHC5, ZNFX1, ZYX
